# G protein-coupled receptor signaling pathway

Organism: Mus musculus
Source: miEAA, miRPathDB GO Biological process mature

microRNAs (13):
- mmu-miR-34b-3p
- mmu-miR-1224-5p
- mmu-miR-1191b-3p
- mmu-miR-3073a-3p
- mmu-miR-186-5p
- mmu-miR-466c-5p
- mmu-miR-3079-5p
- mmu-miR-130b-3p
- mmu-miR-3964
- mmu-miR-466b-5p
- mmu-miR-3074-1-3p
- mmu-miR-7650-3p
- mmu-miR-466o-5p
